Organism: Homo sapiens
Source: Harmonizome dataset HuGE Navigator Gene-Phenotype Associations
Set type: phenotype
Association: gene-phenotype associations by automated GWAS curation
Measurement: genetic association by text-mining

Genes (8):
BMP15, CYP11A1, CYP19A1, FSHB, FSHR, KDR, LHCGR, VEGFA

Gene list: Ovarian Hyperstimulation Syndrome
OMIM mapping confirmed by DO. [SN]. (Human Disease Ontology, DOID_5425)
